vesicle distribution: abnormal
Saccharomyces cerevisiae S288C, Saccharomyces Genome Database phenotype annotations

The localization and placement of secretory, endocytic, or undefined vesicles within a cell or between separating cells.

Genes whose perturbation gives this phenotype (8):
- BIL2 (Bil2p): null, classical genetics, modest but significant decrease in the efficiency of post-Golgi secretory vesicle transport from the PMID:33634134; null, classical genetics, α-factor (100μM), defects in secretory vesicle transport during mating projection formation; frequency of vesicle deli PMID:38656798
- BUD14 (protein phosphatase regulator BUD14): null, classical genetics, secretory vesicles move circuitously rather than directly towards the bud neck PMID:24828508
- HOF1 (formin-binding protein HOF1): null, classical genetics, post-Golgi secretory vesicle paths are longer and more circuitous with increased tortuosity, the rat PMID:30076201; reduction of function, classical genetics, post-Golgi secretory vesicle paths are longer and more circuitous, displaying increased tortuosity,  PMID:30076201; null, classical genetics, permissive temperature (25°C), secretory vesicle traffic is more circuitous with increased tortuosity, the ratio of path length to  PMID:32579428
- KEL1 (Kel1p): null, classical genetics, secretory vesicles move circuitously rather than directly towards the bud neck PMID:24828508
- KEL2 (Kel2p): null, classical genetics, secretory vesicles move circuitously rather than directly towards the bud neck PMID:24828508
- MYO2 (myosin 2): conditional, classical genetics, elevated temperature (37°C), 43% of small-budded cells localize Sec2p, a secretory vesicle marker, at the bud tip compared to 71% PMID:12391144
- RHO3 (Rho family GTPase RHO3): conditional, classical genetics, reduced temperature (14°C), defective delivery of vesicles from mother to bud PMID:10588647
- VPS1 (dynamin-like GTPase VPS1): null, classical genetics, endocytic vesicle distribution altered due to delayed transit from the plasma membrane to the vacuol PMID:20189679
